# autosomal dominant cutis laxa 1

Organism: Xenopus tropicalis
Source: Alliance of Genome Resources disease annotations
Evidence codes: IEA electronic annotation

An autosomal dominant cutis laxa that has material basis in heterozygous mutations in the ELN gene on chromosome 7q11.

Associated genes (1):
- eln1 (tropoelastin 1): implicated via orthology, IEA based on ELN (Hsa)

Identifier: DOID:0070130
Synonyms: ADCL1
Parent terms: is a autosomal dominant cutis laxa
